PMC6031111-40478 2018 555 MOESM5 ESM.xlsx-sALSCortex DOWN-GeneID
Homo sapiens, Enrichr library Rummagene signatures

Study: PMC6031111
Set type: gene sets mined from supplementary tables of open-access papers
Resource: https://rummagene.com/

Labelled down (56):
- ANTKMT (adenine nucleotide translocase lysine methyltransferase)
- ARL6IP4 (ARF like GTPase 6 interacting protein 4)
- ASPHD1 (aspartate beta-hydroxylase domain containing 1)
- ATP5MK (ATP synthase membrane subunit k)
- ATP5PD (ATP synthase peripheral stalk subunit d)
- BEGAIN (brain enriched guanylate kinase associated)
- BRSK1 (BR serine/threonine kinase 1)
- CLEC11A (C-type lectin domain containing 11A)
- COX17 (cytochrome c oxidase copper chaperone COX17)
- COX4I1 (cytochrome c oxidase subunit 4I1)
- COX5B (cytochrome c oxidase subunit 5B)
- COX6A1 (cytochrome c oxidase subunit 6A1)
- COX6B1 (cytochrome c oxidase subunit 6B1)
- COX6C (cytochrome c oxidase subunit 6C)
- COX7B (cytochrome c oxidase subunit 7B)
- CPLX1 (complexin 1)
- DRAP1 (DR1 associated protein 1)
- FBLL1 (fibrillarin like rRNA 2'-O-methyltransferase 1)
- FKBP2 (FKBP prolyl isomerase 2)
- HAGHL (hydroxyacylglutathione hydrolase like)
- HCN2 (hyperpolarization activated cyclic nucleotide gated potassium and sodium channel 2)
- HIGD2A (HIG1 hypoxia inducible domain family member 2A)
- HIGD2B (HIG1 hypoxia inducible domain family member 2B)
- LGALS1 (galectin 1)
- MIB2 (MIB E3 ubiquitin protein ligase 2)
- MICOS10 (mitochondrial contact site and cristae organizing system subunit 10)
- MRPL40 (mitochondrial ribosomal protein L40)
- MRPL41 (mitochondrial ribosomal protein L41)
- NDUFA1 (NADH:ubiquinone oxidoreductase subunit A1)
- NDUFA13 (NADH:ubiquinone oxidoreductase subunit A13)
- NDUFA3 (NADH:ubiquinone oxidoreductase subunit A3)
- NDUFB1 (NADH:ubiquinone oxidoreductase subunit B1)
- NDUFB10 (NADH:ubiquinone oxidoreductase subunit B10)
- NDUFB7 (NADH:ubiquinone oxidoreductase subunit B7)
- NDUFB8 (NADH:ubiquinone oxidoreductase subunit B8)
- NDUFS5 (NADH:ubiquinone oxidoreductase subunit S5)
- NDUFS8 (NADH:ubiquinone oxidoreductase core subunit S8)
- NTHL1 (nth like DNA glycosylase 1)
- PANX2 (pannexin 2)
- PARK7 (Parkinsonism associated deglycase)
- PCSK1N (proprotein convertase subtilisin/kexin type 1 inhibitor)
- PSMC3 (proteasome 26S subunit, ATPase 3)
- PSMC5 (proteasome 26S subunit, ATPase 5)
- PSMG3 (proteasome assembly chaperone 3)
- REX1BD (required for excision 1-B domain containing)
- ROMO1 (reactive oxygen species modulator 1)
- SCAND1 (SCAN domain containing 1)
- SURF2 (surfeit 2)
- TEX29 (testis expressed 29)
- TLX2 (T cell leukemia homeobox 2)
- TPGS1 (tubulin polyglutamylase complex subunit 1)
- TRAPPC5 (trafficking protein particle complex subunit 5)
- UQCRQ (ubiquinol-cytochrome c reductase complex III subunit VII)
- VAX2 (ventral anterior homeobox 2)
- ZNF219 (zinc finger protein 219)
- ZNF580 (zinc finger protein 580)
